# positive regulation of protein localization to synapse (GO:1902474)

Organism: Caenorhabditis elegans
Source: WormEnrichr library Coexpression Predicted GO Biological Process 2018
Set type: genes predicted for the term from their co-expression with genes already linked to it

Genes (200):
par-1, unc-40, unc-33, tftc-1, ptp-3, sma-9, unc-7, che-3, rrc-1, gar-2, pac-1, unc-36, mrck-1, dyn-1, cmk-1, madd-2, frm-1, unc-77, tax-6, cdk-14, plx-2, grk-2, sup-37, pkc-1, pde-6,
egl-19, uig-1, olrn-1, ace-2, zfh-2, unc-79, kin-1, unc-9, ptl-1, twk-39, unc-18, unc-26, unc-2, gap-1, pifk-1A, F10E7.9, mgl-2, zag-1, madd-4, unc-68, dyc-1, vab-10, nsf-1, frm-3, sel-2,
zfp-1, unc-63, sax-7, che-12, hda-4, tom-1, pdfr-1, dop-5, tol-1, vps-50, daf-4, ncx-4, egl-8, cha-1, ten-1, unc-103, cpna-5, egl-10, spc-1, lin-14, gcy-28, B0198.3, mapk-15, exc-7, kpc-1,
ccb-1, cca-1, F43B10.1, gpb-1, tub-2, hecd-1, cdh-3, unc-116, daf-2, unc-41, plc-1, lin-2, feh-1, unc-43, slo-1, daf-5, acy-1, deb-1, acy-3, clip-1, cbp-1, ida-1, dys-1, dep-1, unc-80,
cfi-1, dgk-1, ttx-1, stn-1, M03C11.1, ckr-2, unc-83, gbb-1, unc-16, unc-104, jac-1, ubc-17, unc-31, plx-1, jph-1, rpm-1, gsa-1, egl-2, gbb-2, lin-59, camt-1, kin-2, bug-1, nhl-2, unc-73,
mgl-3, rbc-1, unc-13, osm-1, jnk-1, qui-1, unc-11, ssl-1, avr-14, trk-1, amt-3, phkb-1, rbf-1, daf-19, fmi-1, pde-3, unc-53, exc-5, magi-1, dlk-1, aex-3, lgc-55, sem-4, dkf-2, lad-2,
kcc-2, abts-3, syd-1, ser-3, sad-1, tbc-16, unc-70, nca-2, gpa-7, rimb-1, trp-2, tbc-8, lrk-1, hif-1, ldb-1, daf-8, unc-14, lrp-2, syg-1, tpa-1, ttc-7, pde-1, hpo-11, zoo-1, mca-3,
syg-2, let-526, gck-4, lin-17, set-16, nkb-1, shn-1, lgc-39, unc-82, pde-4, cdka-1, gpcp-1, kin-29, tbc-17, tln-1, atgp-1, marc-5, hlb-1, egl-4, apa-2, ddr-1, unc-44, unc-10, tag-180, vab-1
